# Abnormal scaphoid morphology

Organism: Homo sapiens
Source: Human Phenotype Ontology gene annotations

Any structural anomaly of the scaphoid. The scaphoid is the largest bone of the proximal row of carpal bones. It is located on the same side as the thumb.

Genes with this phenotype in their diseases (3):
- HOXA13 (homeobox A13): hand-foot-genital syndrome (OMIM:140000, 1/1)
- LMBR1 (limb development membrane protein 1): Isolated radial hemimelia (ORPHA:93321, very frequent)
- SHH (sonic hedgehog signaling molecule): Isolated radial hemimelia (ORPHA:93321, very frequent)

Identifier: HP:0004243
Synonyms: Abnormality of the scaphoid
Parent terms: is a Abnormal carpal morphology
